GO term: positive regulation of myoblast fusion
Species: Bos taurus
Database: Gene Ontology annotations
Description: Any process that activates or increases the frequency, rate or extent of myoblast fusion.
Identifier: GO:1901741
Synonyms: up regulation of myoblast fusion; up-regulation of myoblast fusion; upregulation of myoblast fusion
Parent terms: is a positive regulation of syncytium formation by plasma membrane fusion; is a regulation of myoblast fusion
Regulates: positively regulates myoblast fusion
Aspect: biological process
Evidence codes: IEA electronic annotation; ISS sequence or structural similarity

Genes annotated directly (4):
- ADGRB1 (adhesion G protein-coupled receptor B1): involved in, IEA
- RIPOR2 (RHO family interacting cell polarization regulator 2): involved in, ISS
- CD53 (CD53 molecule): involved in, ISS; IEA
- EHD1 (EH domain containing 1): involved in, IEA; ISS
